Homologous recombination
Drosophila melanogaster, FlyEnrichr library KEGG 2019

Set type: genes taking part in a curated pathway

Genes (23):
Blm, mms4, mre11, mtSSB, mus101, mus81, nbs, okr, PolD1, PolD2, PolD3, rad50, Rad51D, RPA1, RPA2, RPA3, Sem1, spn-A, spn-B, spn-D, tefu, Top3alpha, Top3beta
